inositol phosphate phosphatase activity
Drosophila melanogaster, Gene Ontology annotations

Catalysis of the reaction: inositol phosphate(n) + H2O = inositol phosphate(n-1) + phosphate. This reaction is the removal of a phosphate group from an inositol phosphate.

Identifier: GO:0052745
Parent terms: is a phosphatase activity
Child terms with annotated genes: inositol hexakisphosphate phosphatase activity (2); inositol bisphosphate phosphatase activity (2); inositol trisphosphate phosphatase activity (5); inositol tetrakisphosphate phosphatase activity (1); inositol monophosphate phosphatase activity (7)
Aspect: molecular function
Evidence codes: IDA direct assay; IEA electronic annotation

Genes annotated directly (2):
- Mipp1 (Multiple inositol polyphosphate phosphatase 1): enables, IDA PMID:26628373
- Ocrl (Oculocerebrorenal syndrome of Lowe): enables, IEA

Further genes annotated to more specific terms (15):
5PtaseI, CG15743, CG17026, CG17027, CG17028, CG17029, CG6805, CG7789, CG9389, CG9391, CG9784, Ipp, Mipp2, Pten, Synj
